Organism: Mus musculus
Source: Mouse Genome Informatics, Mammalian Phenotype annotations of single-gene genotypes

Genes whose perturbation gives this phenotype (2):
- Tsc22d3 (TSC22 domain family, member 3): Tsc22d3<tm1.2Hum>/Y PMID:22556341
- Cyp11a1 (cytochrome P450, family 11, subfamily a, polypeptide 1): Cyp11a1<tm1Bcc>/Cyp11a1<tm1Bcc> PMID:12145347

Further genes annotated to more specific terms (197):
4921509C19Rik, A1cf, Aadacl4, Abca16, Abcg8, Actr8, Ajap1, Anxa6, Ap4e1, Art1, Asb5, Atrip, Avpr2, Bach1, Baz2a, Bbs10, Bbs4, Bbs7, Bms1, Brms1, Bsnd, C9, Ca7, Cacna2d3, Camkmt,
Camsap3, Carf, Cast, Cbx6, Ccdc18, Ccdc57, Cd84, Cdca5, Cdh23, Cdh4, Ceacam16, Cep295nl, Cers5, Cfap36, Chek2, Chn1, Cldn13, Cldn17, Cldn19, Cltrn, Coq6, Cyb5d1, Cyb5d2, Cybc1, Cyp2c23,
Cyrib, Dcx, Dhx30, Dipk1a, Dlg4, Dnaaf2, Dnaja1, Dnajb12, Dnajc14, Dntt, Dpy30, Duoxa2, Dusp4, Dync1i2, Elk4, Elof1, Entpd1, Ermp1, Espnl, Exoc4, Fam161a, Fam185a, Fam186b, Fam53b, Farsa,
Fbxo7, Fdxacb1, Fkbp9, Gad2, Gar1, Gena383, Ghr, Gimap6, Gjd4, Gmnc, Grin2d, Guca2b, Gys2, H1f10, Herc1, Hsf2, Hspa4l, Htr1f, Htr7, Hycc1, Ifnl3, Il24, Ing4, Irf8, Itga8,
Jam2, Kcne1, Kcnj1, Kif1b, Krt77, Lsm1, Macir, Masp1, Mdk, Mlx, Mmp13, Mocs2, Moxd1, Mrps25, Mybbp1a, Myl12b, Myo7a, Myo7b, Nacad, Ncald, Ndfip2, Ndufa8, Ndufs1, Nedd4l, Nfat5,
Nfatc4, Nfkb1, Niban1, Nmrk2, Nr3c2, Pcsk4, Pigh, Pla2g4f, Plet1, Pnmt, Polr2h, Ppp1r26, Prdm8, Prep, Rab20, Rab40c, Rab5a, Resp18, Rnf10, Rnf25, Rps6kl1, Rxfp2, Scel, Scnn1b, Scnn1g,
Sdha, Sesn3, Sik3, Slc12a1, Slc1a1, Slc24a5, Slc26a3, Slc29a3, Slc35f5, Slc38a10, Slc4a4, Slc5a2, Slc6a3, Slc8a3, Slco1b2, Smoc2, Snapin, Sorbs2, Sox18, Sptssa, Svep1, Syce1l, Syn3, Tbc1d4, Tenm4,
Tex101, Timm22, Tmem151b, Tmprss15, Trappc9, Trarg1, Trim9, Txnip, Ube2m, Ulk3, Unc80, Ush1c, Usp15, Vsig4, Wdr62, Wnk1, Wnk4, Wwox, Ydjc, Zbtb32, Zbtb4, Zfp341

Phenotype: abnormal circulating sodium level
any anomaly in the concentration in the blood of sodium, the most plentiful extracellular ion in the body and the principal determinant of extracellular fluid volume
Identifier: MP:0001776
Synonyms: abnormal blood sodium level
Parent terms: is a abnormal circulating mineral level; is a abnormal sodium level
Child terms with annotated genes: increased circulating sodium level (162); decreased circulating sodium level (37)
